Pulmonary alveolar type II cells, Lung
Homo sapiens, ScType database

Tissue: Lung

Expressed markers (39):
- PGC (progastricsin)
- NAPSA (napsin A aspartic peptidase)
- SFTA2 (surfactant associated 2)
- CD36 (CD36 molecule (CD36 blood group))
- LAMP3 (lysosome associated membrane protein 3)
- CLDN18 (claudin 18)
- AGER (advanced glycosylation end-product specific receptor)
- NRN1 (neuritin 1)
- CTNND1 (catenin delta 1)
- CRLF1 (cytokine receptor like factor 1)
- SFTPA1 (surfactant protein A1)
- S100G (S100 calcium binding protein G)
- CXCR2 (C-X-C motif chemokine receptor 2)
- MUC1 (mucin 1, cell surface associated)
- IRX1 (iroquois homeobox 1)
- CXCL2 (C-X-C motif chemokine ligand 2)
- DDX3Y (DEAD-box helicase 3 Y-linked)
- PPBP (pro-platelet basic protein)
- CD3G (CD3 gamma subunit of T-cell receptor complex)
- SDC1 (syndecan 1)
- SFTPD (surfactant protein D)
- SLC34A2 (solute carrier family 34 member 2)
- LPCAT1 (lysophosphatidylcholine acyltransferase 1)
- SFTPC (surfactant protein C)
- PIGR (polymeric immunoglobulin receptor)
- IL1B (interleukin 1 beta)
- EGFL6 (EGF like domain multiple 6)
- INMT (indolethylamine N-methyltransferase)
- ABCA3 (ATP binding cassette subfamily A member 3)
- PPP1R14C (protein phosphatase 1 regulatory inhibitor subunit 14C)
- SFTPB (surfactant protein B)
- CEBPA (CCAAT enhancer binding protein alpha)
- RUNX3 (RUNX family transcription factor 3)
- SOAT1 (sterol O-acyltransferase 1)
- LRG1 (leucine rich alpha-2-glycoprotein 1)
- ADGRF5 (adhesion G protein-coupled receptor F5)
- NKX2-1 (NK2 homeobox 1)
- ETV5 (ETS variant transcription factor 5)
- GRK2 (G protein-coupled receptor kinase 2)
